Organism: Homo sapiens
Source: Enrichr
Each entry lists proteins located in a subcellular compartment.

## Integrin alphav-beta8 complex
Genes: TGFB1, TGFB3, EPB41, SP3, CDKN1A, EPB41L3, ITGB8, MNAT1

## Interfibrillar mitochondrion
Genes: KRT83, MGAM, UCHL1, ADRM1, GHRH, HSPA4, EEF2

## Investment cone
Genes: TBCEL, DCTN2, HSPA8, TBCE, ATP11A

## IscS-IscU complex
Genes: ASZ1, FDX1, HSCB, ISCU, FXN, GLRX3

## Larval serum protein complex
Genes: HPGDS, NPS, GABARAP, HHEX, LSP1, 28S, MT-CYB

## Lysosomal glycocalyx
Genes: LAMP5, LAMP2, LAMP1, NPC1, CD68, GBGT1

## MMXD complex
Genes: MMD, ERCC2, CIAO2B, MMS19, SLC25A6, CIAO1

## Late recombination nodule
Genes: CUL4A, RAD51, MLH1, ATM, GLI3, SULT1A3

## MTREC complex
Genes: EIF4A3, CD4, SRRT, CD8A, SUV39H1

## Magnesium chelatase complex
Genes: MGAM, FECH, BFSP2, GOLPH3, DNPH1

## MalFGK2 complex
Genes: TM9SF3, RAD51, SLC45A2, APOA1, ABCB5, PRR16, SETD2, WDTC1

## Medial cortical node
Genes: ANLN, CDR1, WEE1, LTB4R, PLK1, GRIK4, DYRK1A, CDR2

## Meiotic spindle pole
Genes: ESPL1, GOLGA2, NUMA1, IFT81, CALR, PCNT, DNM1L

## Mis6-Sim4 complex
Genes: CD79A, CENPI, SUMO2, SUMO1, KNL1, CENPA, SIM2, RNF4

## Mitochondrial degradosome
Genes: PNPT1, MT-ND6, PPP1R8, SEM1, TWNK, REL, LAMTOR5, SUPV3L1

## Mitochondrial derivative
Genes: PRKN, DCTN2, EIF4G1, TAF6, CALM2, DEGS1, CALM3

## Mitochondrial inner membrane assembly complex
Genes: PPP1R2, XK, CDKN2A, ALDH2, PITPNM1, ALDH3A1, GAPDH, ELANE

## Mossy fiber rosette
Genes: IGLL5, CALB1, TH, CALB2, DLG4, CRH, CCK, SYN1

## Mucocyst
Genes: HSP90AA1, SDF4, 18S, INS, DSCR8, CTSS

## Myosin IX complex
Genes: MYO1C, MYO1B, ARHGAP1, MYO9B, MNAT1, COCH

## Myosin XII complex
Genes: WIPF1, KIF5B, SYNE1, CDIPT, WDTC1

## Nebenkern
Genes: HFM1, PRKN, RANBP1, NF2, UBR5, TAF6, DEGS1

## Nephrocyte diaphragm
Genes: CD2AP, TJP1, KIRREL1, NPHS2, MEG8, SLC22A12

## Nuclear SCF ubiquitin ligase complex
Genes: CDKN1B, ZC3HC1, CKS1B, MAPK3, CDK1, CKS1BP7, SKP2

## Nuclear pore cytoplasmic filaments
Genes: RANBP2, PPIA, RANBP1, RAB40AL, RGPD2, RAN, RANGAP1

## Nucleosomal methylation activator complex
Genes: DNASE1, NUMA1, SPNS1, ESR1, HNMT, SMARCA4

## Nucleosome disassembly/reassembly complex
Genes: SET, H2AC18, H2AC20, NAP1L1, MRGBP, SETD2, H2BC21

## Other organism cell membrane
Genes: SRC, ALKBH1, NTSR1, OTP, CD40LG, HTR3A, NTS, ALK

## Other organism membrane
Genes: SRC, ANXA5, ALKBH1, NTSR1, OTP, HTR3A, NTS, ALK

## Paraferritin complex
Genes: FECH, MB, HEPH, SLC11A2, HFE, B2M, DECR1

## Perinuclear endoplasmic reticulum membrane
Genes: SEC13, GOLPH3, PLA2G4C, CANX, ETV5, PTGS1, MIR7-3HG

## Perisynaptic extracellular matrix
Genes: ACAN, HAPLN1, VCAN, BCAN, GRIA1, TNR

## Pexophagosome
Genes: UVRAG, BECN1, GABARAPL2, GABARAPL1, SRGN, SERPINE2, PIK3C3

## Photosystem II antenna complex
Genes: MGAM, CYP26A1, BFSP2, CAT, CYP24A1, TYRP1, PRDM10, RNASE1

## Phragmosome
Genes: MAN1B1, NMUR2, ATN1, CALM2, CALM3, CALM1

## Pilus shaft
Genes: PPP3CA, ZMYM2, MUC5B, LGALS3BP, SECISBP2, BTNL2, SERPINH1

## Plant cell papilla
Genes: SPARC, NUP214, TXN, TCHH, TSC2, AP5B1

## Plastid thylakoid lumen
Genes: SFTPB, PPIA, PRDX5, EPHA2, DECR1, SCX

## Platelet SNARE complex
Genes: CAST, UNC13B, STX8, STX4, STX2, VAMP3

## PCAF complex
Genes: TADA2A, KAT2B, TAF12, TAF9, TAF10


Collection: Jensen COMPARTMENTS
